Organism: Homo sapiens
Source: Probes & Drugs

Targets (19):
- KMT2A (lysine methyltransferase 2A): biochemical pActivity 4.65
- AR (androgen receptor): biochemical pActivity 5.59
- FTL (ferritin light chain): biochemical pActivity 4.45
- RORC (RAR related orphan receptor C): biochemical pActivity 4.8
- LMNA (lamin A/C): biochemical pActivity 5.05
- PHKA2 (phosphorylase kinase regulatory subunit alpha 2): biochemical pActivity 6.0
- PKM (pyruvate kinase M1/2): biochemical pActivity 6.95
- M18AAP: biochemical pActivity 5.91
- GAA (alpha glucosidase): biochemical pActivity 5.05
- ESR1 (estrogen receptor 1): cellular pActivity 6.74
- MAPT (microtubule associated protein tau): biochemical pActivity 4.7
- MAPK1 (mitogen-activated protein kinase 1): biochemical pActivity 5.05
- MEN1 (menin 1): biochemical pActivity 4.65
- FBXO3 (F-box protein 3): biochemical pActivity 4.9
- FFP: biochemical pActivity 5.34
- TGR: biochemical pActivity 6.35
- KDM4E (lysine demethylase 4E): biochemical pActivity 5.85
- MPI (mannose phosphate isomerase): biochemical pActivity 4.54
- ESR2 (estrogen receptor 2): cellular pActivity 6.74

Compound: PD133744
